Organism: Caenorhabditis elegans
Source: WormEnrichr library Phenotypes WormBase 2018
Set type: genes associated with a phenotype

Genes (18):
apl-1 C05G5.7 cul-1 daf-12 dre-1 F47F6.11 hbl-1 kin-20 let-7 lin-12 lin-29 lin-41 lin-42 nhr-23 nhr-25 rbx-1 rbx-2 skr-1

Gene set: precocious seam cell fusion WBPhenotype:0000167
